GO term: regulation of membrane lipid distribution
Species: Xenopus tropicalis
Database: Gene Ontology annotations
Description: Any process that modulates the proportions or spatial arrangement of lipids in a cellular membrane.
Identifier: GO:0097035
Parent terms: is a membrane organization; is a regulation of biological quality
Child terms with annotated genes: lipid translocation (44); regulation of plasma membrane sterol distribution (1)
Aspect: biological process
Evidence codes: IBA biological aspect of ancestor

Genes annotated directly (1):
- tlcd2 (TLC domain containing 2): involved in, IBA

Further genes annotated to more specific terms (45):
- slc66a2 (solute carrier family 66 member 2, gene 1)
- LOC101732542 (anoctamin-9-like)
- abca4 (ATP binding cassette subfamily A member 4)
- LOC100497953 (uncharacterized LOC100497953)
- atp8b1 (ATPase phospholipid transporting 8B1)
- tmem30a (transmembrane protein 30A)
- plscr2 (phospholipid scramblase 2)
- arv1 (ARV1 homolog, fatty acid homeostasis modulator)
- plscr3 (phospholipid scramblase 3)
- tmem30b (transmembrane protein 30B)
- rft1 (RFT1 homolog)
- atp11b (ATPase, class VI, type 11B)
- plscr4 (phospholipid scramblase 4)
- atp11a (ATPase, class VI, type 11A)
- atp8b4 (ATPase, class I, type 8B, member 4)
- atp10b (ATPase, class V, type 10B)
- plscr1 (phospholipid scramblase 1)
- ano7 (anoctamin 7)
- slc66a2.2 (solute carrier family 66 member 2, gene 2)
- XB994119 (provisional ortholog of ATPase phospholipid transporting 8B2)
- ano4 (anoctamin 4)
- LOC116409852 (phospholipid scramblase 1-like)
- ano9 (anoctamin 9)
- ano3 (anoctamin 3)
- ano5 (anoctamin 5)
- LOC100489081 (phospholipid scramblase 2)
- atp9b (ATPase, class II, type 9B)
- atp11c (ATPase, class VI, type 11C)
- atp8b3 (ATPase, aminophospholipid transporter, class I, type 8B, member 3)
- atp8a2 (ATPase, aminophospholipid transporter, class I, type 8A, member 2)
- xkr6 (X-linked Kx blood group related 6)
- LOC100490855 (anoctamin-9)
- plscr5 (phospholipid scramblase family member 5)
- abca1 (ATP binding cassette subfamily A member 1)
- ano6 (anoctamin 6)
- atp9a (ATPase, class II, type 9A)
- LOC101732476 (anoctamin-9)
- xkr7 (X-linked Kx blood group related 7)
- atp10d (ATPase, class V, type 10D)
- LOC101731311 (phospholipid scramblase 1-like)
- atp8a1 (ATPase, aminophospholipid transporter (APLT), class I, type 8A, member 1)
- xkr4 (XK related 4)
- xkr8 (X-linked Kx blood group related 8)
- mfsd2a (major facilitator superfamily domain containing 2A)
- atp10a (ATPase, class V, type 10A)
